bronchial epithelium
Homo sapiens, Harmonizome dataset TISSUES Text-mining Tissue Protein Expression Evidence Scores

Set type: tissue
Association: protein-tissue associations from automated text-mining of biomedical literature
Measurement: association by text-mining

Genes (863):
CFTR, HBE1, MUC5B, CXCL8, ICAM1, TSLP, EGFR, CSF2, IL1B, ELANE, TNF, TP53, TLR3, TGFB1, JUN, CXCL10, CDH1, CLCA1, IL13, FN1, DNAI2, STAT6, FHIT, RARB, SCGB1A1,
TMPRSS11D, AKT1, BRS3, MMP9, IL6, HRAS, TLR2, CCND1, GRP, RIGI, NFKBIA, HNRNPA2B1, CYP1A1, CCL20, TLR4, CCL5, SPMIP6, HMOX1, CEBPG, GCLM, IL17F, CASP3, MAPK8, AREG, CYP1B1,
CCDC38, FOXJ1, PTGS2, DNAH7, CCL2, VPS25, RNASE3, GCLC, DUOX1, TGFB2, F2RL1, CCL13, NRAS, CXCL1, SCGB3A2, TJP1, CHRNA4, CCL17, PCNA, MARCKS, SOD2, SPRR1B, CAT, CTNNAL1, TXN,
CHEK1, IL4, PPP2R5B, MUC1, KRAS, HBEGF, CCL11, SPACA9, TLR5, KHDC4, IRF3, PARP1, OCLN, MYLKP1, MAPK14, SCGB3A1, AHR, DUS2, VCAM1, CDKN2A, CYP2F1, CLCA4, TMPRSS11A, C5AR1, ADAM17,
GSTP1, CTNND1, AQP5, PPIG, C6orf89, DEFB4A, SLC22A15, FOSL1, DECR1, DNMT3B, ERCC5, SLF2, IL31, ORMDL2, SLPI, PHF13, NR3C1, EDN1, CDC20B, NFE2L2, PDE4A, PELI1, IL1A, PRDX5, CD44,
ABCC1, SMAD7, TNC, VIP, STAT3, TAC1, PRSS8, H2AX, CD4, GSTM3, CRLF2, TPX2, CLCA2, CXCL5, PTAFR, HSPA4, DDIT3, ATM, BAX, CLDN7, CYP2A13, TMEM190, CCL26, CAMP, STAT1,
MET, TRPV4, PRKDC, IL17RE, ORMDL1, SMAD2, RPS6KA5, SEZ6L, RARS1, MUC4, LPAR2, CDK4, GAPDH, MMP2, EPB41L4B, HDAC2, CREB1, ALB, MYD88, CLDN1, NPS, NR1I2, RASSF1, ABLIM3, GRPR,
LRRN4, SEMA4A, PSORS1C2, MMP1, ATF7IP2, CXCL2, MAP2K4, IQGAP1, EZH2, SERPINI2, GAREM1, CDKN1A, CCR3, KLK11, STK16, MAPK3, TRPV1, HYAL2, IL17C, ERCC4, EEF1D, ODAD2, SULF2, TIMP1, IVNS1ABP,
ZBTB1, NOS1, IKBKB, SPRR2B, ERBB2, MVP, CASP9, IL17A, ADRB2, CCL22, NKX2-1, CAV1, MPO, DENND2D, DNMT1, CCL24, DNAJC5, SELE, HYKK, CCL3, SP1, SLC26A4, HGF, MUC2, IFNL1,
FOS, LYNX1, DDR1, MUC7, ACTG1, SRC, GSTM1, GADD45A, IFNB1, ELP5, SLC26A9, VEGFA, USP10, KRT7, ISG15, CYP2A6, DUOX2, ZHX2, PIGR, CCN2, KRT19, UBA7, KNG1, ERCC1, IRF7,
KRT14, CRYZ, CD79A, ANXA5, IL17RC, MYO9A, FGF7, CALCA, EPS8L2, MYC, NRF1, RIOX2, MAP1LC3B, NMBR, PLG, MTOR, CYP2S1, KRT13, SEBOX, SFTPD, S100A8, TRAF6, BCL2L1, ADAMTS19, LCA5,
ACTB, SLC11A2, IL16, XPA, IL5, NOD1, HSH2D, EIF2AK3, CACNG7, GLB1, CYP1A2, XRCC1, SFTPC, TNFSF10, SLC35D2, TOM1, TFF2, FABP5, CCHCR1, PLAU, ARMC3, PFKFB1, EREG, PPARG, CTCFL,
TIMP2, ISG20, EPX, ITGB4, DYNLRB1, ST14, GPX1, GATA5, GGT5, ERBB3, CHML, LPAR4, SLC5A5, BMI1, MGST1, TGFB3, IVL, GPX3, ARHGEF18, TERT, GSTA1, IRF1, CCL7, NQO1, MIR190A,
AKR1C1, HMGB1, ZEB1, CDC25A, SPRY2, NMB, TNFRSF1A, CXCR2, SERPINE1, MME, DEFB104B, XPC, G0S2, ARSB, NFKBIB, MDM2, CALM3, CALM2, CALM1, CARD17P, INPP4A, TGFBR1, TSPO, GLRX, CADPS,
MS4A8, GSTA3, NPRL2, CXCL9, GSTA4, EPHX1, GSTA2, CXCR1, DOCK6, ANO1, MIR15B, PLD2, UPK3B, CTSS, SLURP1, ROBO1, FOXA2, SERTAD3, MX1, CD68, EGR1, H3-7, H3-3B, H3-3A, FASLG,
TBL1XR1, SOD3, DLGAP4, ACE2, APOL2, ALDH3A1, PTEN, IKBKE, TLR6, MIR10A, TF, IL32, FPR2, PANX1, TRPM8, YEATS4, TNFAIP2, KRT18, NOS3, YY1, MIR93, CLK3, SLC4A2, VIPR1, GALNT6,
HSPE1, MMP14, UPF1, SFMBT2, UNC13C, SCARB2, KCNRG, IGF1, LAYN, LGALS7, WWTR1, P2RY2, ATF4, BIRC5, CXCL3, MICA, SCARB1, SMC3, IFNAR1, PLA2G10, IFRD1, DEFB103A, C3AR1, PTGDS, NFAT5,
HIF1A, GSK3B, PI3, DIXDC1, HDAC9, ZMYND10, CYP2E1, HSP90AA1, KEAP1, GPX5, SMPD3, GPX4, CLDN5, PPP1R3B, BTG2, CCL1, CLDN3, MAGEA1, ERBB4, TUBB1, KHSRP, ACR, RNASE2, CTSK, SPAG16,
RPL14, ADAM19, UNC13B, KRT4, FGF10, MFSD2A, SRGAP1, SSR1, CCND3, INS, CXCL11, NKX2-8, CLDN4, MIR21, H4C12, H4C8, H4C9, H4C1, H4C3, H4C6, H4C15, H4C5, H4C4, H4C2, H4C11,
H4C14, SMAD4, SMPD1, H4C16, H4C13, MGMT, SLC10A6, HLA-C, ARL6IP5, HTR4, KIF7, DAP3, PLA2G2D, BRMS1, BTD, PKN2, MID1, PTPRD, BRMS1L, FZD6, S100A9, ROMO1, USP28, PTPN12, TOB1,
CCNB1, PTGDR2, DEFB103B, SFTPB, MSH2, CARD10, JAK2, CLIC2, KIF15, IL13RA2, KCNK6, SELP, CXCR3, TSC2, SULT1A4, MYO5C, RPLP1, PI15, OAS1, SCNN1G, CLSTN1, EDNRA, PTPN11, KAT5, DDX39A,
GSR, MUC6, IL22RA1, NLRP3, ATP5MC1, NOD2, SERPINB3, GLRX3, DEFB1, WNT5B, GPX2, NECTIN4, NUBPL, CABYR, ANK2, KRT8, PARG, ADAM8, SFTPA1, PARD6B, EHF, CKB, BHLHE23, GATA3, MPZL2,
HYAL1, KRT5, RAB12, CD86, SULF1, MAGEA3, SSX2IP, KCNK1, KIF14, CDKN1C, ALPG, RAC3, ALPL, CDC42, ALPP, TMPRSS2, MIR32, RAC1, MCAM, CYP2B6, CASP8, PCLAF, DNAH9, S100A2, GBA2,
MMP7, FUT4, MCRS1, ITGB2, MYLK, P2RX7, RAP1GDS1, XRCC6, FGF1, SERPINB4, SMOX, LEF1, PAICS, PLA2G1B, MMP10, MUC19, IL4R, TJP2, MCRIP2, GPR84, BRAP, HS6ST2, LTF, PALM3, KRTAP1-3,
KRTAP1-1, IFNLR1, MPHOSPH9, DOCK11, NGLY1, GRHL2, KREMEN1, CAP1, SIGIRR, PCSK4, HS3ST2, PRDM5, ALOX5, FUCA2, PSMB6, MUC12, NOS2, TRIM33, RAB3IL1, IL18R1, DYRK2, AHSA1, F2RL3, PEBP4, GPX7,
PLA2G4A, TUBA1B, DSG2, IL22, SAMHD1, PRDX6, RIPK1, AXL, NINJ1, LYPLA1, XCL1, BRD2, SUMF2, MIR26B, ELF4, CD93, SH2B1, UQCRFS1, HACL2, FUCA1, DKK4, E2F4, HPS1, MCM4, SLC39A8,
MYO5A, CYP2C18, ZNF224, ECE1, COX5A, ABCB1, BOC, LSM3, SAMD14, FEN1, CEACAM5, LAMP1, RUVBL1, RNASEH2A, PDSS1, POR, NHERF1, KCNN4, PSMD4, DNAJC7, GABBR2, BRD4, NAPSA, DSP, RPS23,
CHRNA9, OSMR, TNFSF13B, RYK, RPLP2, GJA1, CHI3L1, ACAP1, MAVS, CR2, PRDM2, ARID1A, CDC25C, IGH, SAA2, ATF3, SARNP, ITGB1, TNFSF4, FLOT1, KRT1, PRDM16, MUC16, CHRM2, FSCN3,
SCNN1A, PRDX1, FOXM1, C1QBP, PDE4B, COPS5, FSCN2, ING2, RELA, VEGFB, ELP2, PTGFR, ADD1, MYBL2, EDN2, MAPKAPK2, TFAP2A, FLCN, IFITM1, IL12RB2, TCF12, S100A12, GABRE, TNFSF13, P2RX4,
F7, DDX19B, E2F1, ELAVL1, ING3, AP1M2, HNRNPK, GALNT3, ACVR1B, FRZB, PCSK6, DRAM1, NR3C2, MRE11, AP2M1, FGR, SOCS1, REL, PDCD4, SPAM1, SMAD3, GADD45B, ENTPD2, NRCAM, IRAK1,
ASAP1, MYOF, HGS, CCR8, COL17A1, NOTCH2, MARK2, PDE7A, SMCP, PTPA, MYL6, ANXA4, IGFBP6, IL23A, SPRY1, CLDN11, KLKB1, KLK1, CTSB, MIR191, FLT1, HAS1, ZNF44, APAF1, SPINT1,
SEMA3A, PLA2G2A, PPP2CA, CPM, ADIPOR2, FSCN1, S100A6, SFRP1, CD5, HNF4A, FUBP1, COMMD1, TNFAIP3, RARRES1, CCL4, VCP, IL26, IRAK2, RETNLB, TLN2, LUM, TPT1, MAP2K3, MIR98, TACR3,
ERCC2, SCRT1, CD36, NRP1, MT1X, MIR197, PSG5, CAV3, EIF6, CEACAM6, SIRT6, SPRR2A, TRPA1, HDAC3, HS6ST1, SULT1A1, KIFC1, SEMA4B, TNFSF12, MUCL1, ANXA2, ATP2C1, ADIPOR1, XRCC2, CYP2C8,
SAA1, DNAH8, GRB2, ANK3, PRSS3, STEAP3, ELF3, AGK, TRIM22, ATG7, STN1, PTPRG, KCNK5, CACNA2D2, CST2, ITPR3, HHIP, LAPTM4B, DSG3, SPTBN4, HNRNPH1, MUC21, KIF2A, CAMK2B, AKR1C2,
ITGA5, PDCD1LG2, PAK4, OSM, NME1-NME2, ACO2, GRN, FBXO5, ORMDL3, ZFYVE9, NUCLEOLIN, CEACAM1, ARPC3
